# Larninin-rich epidermis, Skin

Organism: Xenopus laevis
Source: singleCellBase
Tissue: Skin

Markers, PMID 31097661 (2):
lamc2.L, mmp11.L

Papers: Identification of a regeneration-organizing cell in the Xenopus tail
